Organism: Rattus norvegicus
Source: miEAA, GO Annotations indirect mature

microRNAs (7):
rno-miR-378a-3p, rno-miR-378a-5p, rno-miR-542-3p, rno-miR-27b-3p, rno-miR-200a-3p, rno-miR-203a-3p, rno-miR-190a-5p

microRNA set: neutrophil chemotaxis (GO:0030593)
